Organism: Mus musculus (genes given as human orthologs)
Source: Harmonizome dataset Allen Brain Atlas Adult Mouse Brain Tissue Gene Expression Profiles
Set type: tissue
Association: gene-tissue associations by differential expression of gene across tissues
Measurement: gene expression by in situ hybridization

High expression (357):
CCT6B, SPATA9, TLX2, SLC67A1, HESX1, IFI44L, NFKBID, PCDH8, NTS, AVP, CIRBP, AGA, DDX19B, SGCG, ARL5B, ITGB6, METTL1, SPINK5, TRH, RXFP3, RALB, LTF, ADAMTS18, TMEM190, OTP,
ERN1, HOXA10, ULK3, PRPSAP1, HEATR1, REG1B, CDK5RAP3, RAB27B, SIGIRR, SSH1, VCPKMT, KRT8, MCM4, MORN1, C17orf58, CADM1, COL4A4, HAL, RFTN1, GPATCH2, TFAP2E, GLG1, FRMPD2, ACTRT2, NCR1,
CYB561D1, TEX22, UBE3A, PSMB8, CCNJ, ATXN1, BRWD1, CASTOR1, ITIH1, MAMSTR, ANKRD9, KPRP, AP4M1, OXT, RTL3, ESR1, NR2F2, TXNDC2, FGD6, PRMT1, SYT10, N4BP2L1, IFIT1B, ACVRL1, TAC3,
PDZRN4, TXNDC11, PCDH17, GPR50, PIERCE2, TCEA2, RPA3, VAX1, RBBP6, MKNK1, AMACR, HS6ST2, LY86, CALCR, ARHGAP27, CYP4A22, DOCK6, VGF, BORCS7, RHBDD2, MS4A5, MIS12, GALR1, TTC24, CNPY4,
GNL3L, PAFAH1B2, SERPINE1, TP53BP1, TOX4, THAP7, JMJD8, COLEC11, ATP7B, FAM221B, MAGOHB, NAT8, CAV3, SCML4, RPN2, ZNF362, TGM4, RPS23, SLC25A34, GABRQ, RPS21, TBC1D10C, PFDN4, FXYD4, ATXN7L3B,
APBA3, CPT1B, SLC6A18, MBL2, NR2C1, AHCY, MESD, LMO1, NT5C1B, DAXX, CWC15, PHC3, RNASE13, CDK5RAP1, NIPAL4, URI1, GDPD2, IMPG1, COL9A2, DNAH1, PLCB2, MAP3K11, HDGFL3, RWDD2A, PEG10,
BLCAP, PEX7, CLN3, SETD5, HSD3B1, FAIM, GPC3, GPR62, NEU3, ARHGAP36, TMEM101, TUBG2, FSTL5, PGR, CAMP, BLOC1S3, CRIM1, SLC22A24, FXYD6, THAP4, TMEM161B, PHF5A, DPAGT1, DERL3, N4BP2L2,
KTI12, CD99L2, TMEM86A, CCNB3, MTTP, PHF13, ADAM28, ITGAL, SLC13A1, GPR22, P3H3, SH3YL1, SSBP4, CYP1A1, EEF1B2, STOX1, BORCS5, HOOK3, CATSPERB, RIPK1, GRAMD1A, CREB3L2, DCP1B, RPL3L, NXF1,
AFF4, TRPC5, MYG1, STRIP1, PNOC, GRIK1, SRSF2, TXNDC5, TTLL4, TRIM55, DCXR, XPC, DLK1, ZSCAN10, LGALS12, ODAD4, ZBTB5, NPHS2, CYB561D2, PRPSAP2, FKBP6, RNF186, CDKN2C, PLSCR1, TLR6,
EPM2AIP1, PCTP, SMC6, RPS3, MAGED1, OR4K5, USP11, CCDC39, PLIN5, FCRLA, CASD1, PBX1, EXOSC7, SCARA5, CNPY3, MYO15A, KIF2C, TCF3, AWAT2, CHD1L, MAGEL2, GREB1, DONSON, DICER1, CORO1C,
FAM53A, EFNA5, REG4, ADAM30, PCDH18, ABCB7, LPAR6, BOLL, ZFP57, IGF2BP1, G6PC1, KLHL21, MYCBP2, HNRNPD, ARL6, PLPP2, CYB5D1, LRRC40, NTPCR, PRG3, PPM1M, ST7, MTIF2, GEMIN5, IFRD2,
SURF4, CPLANE1, LMOD3, RPS15, CTXN2, FBXL4, RNPC3, BUB3, GPR101, COQ8B, TMEM217, NIPSNAP3A, AGPAT5, ATF3, IL27RA, DOCK2, NPR2, TBL3, CATSPERG, TOPORS, ARR3, C14orf180, MARCHF7, CMTM7, STARD3NL,
PNMA8B, SEZ6L, ARL10, TLR9, ATP13A4, CHAF1A, C4orf33, ALPG, MANSC1, TNFRSF13C, CD209, SSR1, TENT5A, GBP4, NAPRT, FBXO10, ANAPC4, EPO, TEAD4, NDFIP1, CRELD2, RIPK3, PACC1, RPL8, SNRNP70,
KLHL36, TRIM38, CES3, CYBB, OBSCN, NNAT, DNAJC11, FAM110A, MBD3L1, CPSF7, SDSL, CENPM, SLC5A2, PLA2G4F, FAM20B, ACO1, MGAT1, CMTR1, SFPQ, SLC5A11, MEMO1, WNT16, B3GALNT1, AMY2B, DEPP1,
CDC7, NASP, LRRC45, ZMYM5, FMO1, MAIP1, SLC1A4

Low expression (550):
MTHFD2L, ZNF382, FXYD3, RIMS4, SMC2, RPS6KA3, AKR1C3, ASAH2, NDC80, ZNF180, RWDD1, CEP43, HPGD, TG, NAALADL2, TMEM232, ARHGEF37, IPO11, KAZALD1, TOMM22, PATJ, MCM2, ACP3, RAB3IP, BTBD8,
CEP72, SIAH2, PPP3CC, NOTCH1, OR8D4, MAPK13, STRA6, BNIP1, GZMK, NPAS3, SLC34A3, HEPHL1, CRY1, MYLK3, GRAMD1B, LRP4, STAG1, ZMAT3, PAQR3, RHOH, ZFP62, KANSL1L, ADCY1, GTPBP1, ZBBX,
FUT2, SHMT2, OTOP1, HDAC9, SERF2, TAF1B, MYBPHL, DUOX1, KRT73, IQCK, UEVLD, ZNHIT2, DDX49, GLT8D2, SKIC8, ACTL6A, ZNF212, OTOP2, MARK1, HILPDA, NADK2, LAMA3, ABO, LRIG2, SKP2,
HDAC1, IRAG2, PEDS1, SPATC1L, STRIP2, NCCRP1, ZNF608, OTUD4, ZCWPW1, VPS13A, NPHP4, FOXI1, NTNG2, CCDC154, FOXK2, TDRD5, MED24, NYAP2, SLC25A37, RAD52, ACADM, INHBB, EIF3J, KIF1C, UGT1A6,
OR2V2, CRTAM, KHDC4, GKN1, RAPGEF6, DENND4C, TIPRL, MKKS, ELP4, PYGO2, ENO1, ZBTB35, ZNF559-ZNF177, SLC37A2, RALGAPA1, HKDC1, CDC37, SCUBE1, MAN2A1, MED4, C4orf50, ARL8B, RAB34, PRCP, TMBIM4,
XPO4, RIPOR3, FIBCD1, RALGPS1, PLS1, VAX2, UBXN1, ADRA2C, NUAK2, LAMTOR3, WWP1, JAG1, TMEM107, TRAK1, CDK5RAP2, SV2B, NMRK2, INPP4A, KLHDC7A, AVPR2, C11orf87, CXCR5, PPP1R3D, CBX8, WASF3,
GPR158, LGR4, ZC3H4, GRIK4, NRCAM, KDM7A, KCNJ3, ZC3H7B, LARP4, COG6, ASAP1, COX11, GRIN2A, PCDHB8, LIMS1, MIPOL1, CD164L2, OXLD1, PLCXD3, SEPTIN5, EGLN3, SELENOI, NOX1, GPR12, PFN1,
BUD13, MAP3K14, SMG6, NEK1, PTCD3, PTK7, CCBE1, PEX11G, BTBD1, GNAL, KCNMA1, ACY3, ST3GAL6, SYT5, GSPT1, PIGB, SCRN3, SAE1, MAGEB18, GRB14, DNAAF2, PRRT3, UBE2D1, IGFN1, CCDC177,
ARHGAP10, NAPG, ZSWIM7, NKIRAS1, OR51T1, TAS2R31, NCAPD3, ACOT4, MOB1B, HOXC4, BAG5, LATS2, EIF2B3, DCAF5, GRAMD2A, TIGD5, NLRP2, PGS1, MAPK8, TMEM216, MYO1E, WNT10B, PSD4, EHMT2, JAM2,
RAB11FIP5, FAM8A1, ATP9B, WFDC8, RNF166, PHF24, GTPBP2, ZFP2, TRIM23, SNF8, FAM131B, SLC6A14, SOCS2, CEP57, ING3, ARHGEF28, GSG1L, BIN3, OR7A17, USP51, SPRED2, PRDM15, POLG, ZDHHC23, ACVR1,
DNAI2, BRI3, SLC25A40, PIH1D1, ACAA2, PPM1B, CFL1, RBM44, NLRP4, MLXIP, KIAA0825, GLT1D1, ERF, IRAK4, C11orf97, GABRD, ZNF274, PDHX, KYAT3, SYCP3, KRT16, ZCCHC4, CCNG2, GPR39, NUP54,
FAF1, INTU, RPP14, DTD2, ACOT1, INTS6L, ENC1, TSEN15, FAM151B, ACAD11, TENT4B, KSR1, CAPN1, DHX16, RUVBL1, RAB23, ADA, NIT1, EIF2S3, ABCC8, MSANTD1, DESI2, RAB5C, CCDC66, PAXBP1,
NPAT, TRIM37, POLRMT, CASP16P, ACER2, CHCHD7, RGS7BP, C16orf78, ATP6V1G1, TBC1D9, PLPP6, TNMD, PRKAG3, EFR3A, NPNT, OSGEPL1, KMT5A, MEX3C, PAQR9, BAP1, FRRS1L, PCDHGB1, CHCT1, ZNF175, RNF216,
YPEL4, QTMAN, DTL, PDS5A, RALGAPA2, SOAT1, CPEB3, HSD17B1, CASP14, GTF2E1, C5, TMEM267, MRPL3, C4orf17, COQ3, ZNF326, ZP3, RIMS1, ATP13A3, ABCB8, CBX6, ILRUN, BLM, NBEAL2, SYT7,
SYNRG, SUDS3, KIAA1217, CYP2R1, CYP3A7, MYRFL, KPNA2, EIF1AY, FREM2, FMO4, LARP7, RTEL1, TSPYL5, CLGN, DNAH11, STARD10, KCNJ11, JRKL, CYSLTR1, CDON, HS1BP3, DUSP13B, NFIC, GOPC, GPCPD1,
POLR3A, RLF, CCDC43, DGLUCY, SYNDIG1, KDM4C, DHRS4, CLTC, BICD2, KCNH7, CCNO, DDX4, RFC2, MOS, KATNB1, FAAH, CDC42BPB, ZDHHC24, TMED6, PACSIN3, SEC14L1, ABCG8, KIF6, PRX, WARS1,
TRIM33, HIF1AN, CCDC174, TERF2, LRRFIP1, SORT1, KRT35, RIGI, MLLT6, HEXA, CCSER2, SYNDIG1L, ERICH3, IFT88, FARP1, GFOD1, ZFP90, PGBDF, PACRG, AMN, RAPGEF5, MBD1, POU3F4, OFD1, CCDC126,
NDUFA3, ATP23, BBS1, SCN8A, MTHFD1, CRYGB, CASP8AP2, ORC2, PFKFB2, FBXO34, CPEB1, ZFP37, PDGFB, RTP2, BARX1, PABPC5, TXLNA, CELSR2, CLEC4D, MIX23, NLN, ZNF18, KCNG1, LCORL, LRRTM3,
NUP133, RTF2, MEDAG, PRR29, WTAP, ZNF317, EML4, PURG, CRISPLD1, LARP6, SUN3, PLAA, ZNF469, C18orf32, VCPIP1, ABCG1, AKAP13, PEBP1, TFEC, SEC23A, AP1G2, C6orf47, SLC25A26, MAPK10, IFFO1,
ATG9A, GINS3, COQ8A, OGDHL, ATG12, PLGRKT, SIAE, OR3A3, INSYN1, PGBD5, PRKD2, EPG5, RNF217, CACNB4, EXOC6B, LSMEM1, RAPGEF2, SMAD1, IGF1R, AMZ1, RNASEH1, ADAMDEC1, CENPO, ZBTB17, AOPEP,
MNAT1, PAIP1, IMPA1, L3MBTL4, HCFC1R1, ATP5MG, PRDM2, PDE7A, SLC25A46, COMMD9, MFAP3L, DDX51, RMND5A, CIBAR1, GUCY1A2, TRAPPC11, MMP10, CORO2B, LRCH1, HOXD1, DRG2, TRIM8, ZNF585A, COX7A1, PPIL4,
IL12A, SGPL1, RPGRIP1, CCDC80, IFNGR2, PDCD10, DAPK3, PPP2R2A, DUSP12, SPATA4, FARSA, ACBD5, COPS5, NCOA1, PORCN, PPM1H, UBE2G1, UPK1A, SCNN1B, MGAT3, LEP, MRRF, ENY2, PLEKHA5, DDHD2

Set: intermediate stratum of POH
